Organism: Homo sapiens
Source: Harmonizome dataset COMPARTMENTS Text-mining Protein Localization Evidence Scores
Set type: cellular component
Association: protein-cellular component associations from automated text-mining of biomedical literature
Measurement: association by text-mining

Genes (73):
- EGFL6 (EGF like domain multiple 6)
- C12orf57 (chromosome 12 open reading frame 57)
- TRPC4AP (transient receptor potential cation channel subfamily C member 4 associated protein)
- RAB42 (RAB42, member RAS oncogene family)
- KCNV2 (potassium voltage-gated channel modifier subfamily V member 2)
- EFS (embryonal Fyn-associated substrate)
- UST (uronyl 2-sulfotransferase)
- DGKQ (diacylglycerol kinase theta)
- NR1D2 (nuclear receptor subfamily 1 group D member 2)
- DPP6 (dipeptidyl peptidase like 6)
- ACAN (aggrecan)
- CHST3 (carbohydrate sulfotransferase 3)
- PERP (p53 apoptosis effector related to PMP22)
- LST1 (leukocyte specific transcript 1)
- RIMS1 (regulating synaptic membrane exocytosis 1)
- IVD (isovaleryl-CoA dehydrogenase)
- PRPF3 (pre-mRNA processing factor 3)
- RPGR (retinitis pigmentosa GTPase regulator)
- POU2F1 (POU class 2 homeobox 1)
- PRPH2 (peripherin 2)
- C1QTNF5 (C1q and TNF related 5)
- DGKA (diacylglycerol kinase alpha)
- SOX5 (SRY-box transcription factor 5)
- NR2E3 (nuclear receptor subfamily 2 group E member 3)
- SEPTIN4 (septin 4)
- SOX6 (SRY-box transcription factor 6)
- ADAMTS3 (ADAM metallopeptidase with thrombospondin type 1 motif 3)
- CGA (glycoprotein hormones, alpha polypeptide)
- KRT38 (keratin 38)
- GJA8 (gap junction protein alpha 8)
- ZFYVE9 (zinc finger FYVE-type containing 9)
- LAX1 (lymphocyte transmembrane adaptor 1)
- UBR5 (ubiquitin protein ligase E3 component n-recognin 5)
- DDX6 (DEAD-box helicase 6)
- ACSL1 (acyl-CoA synthetase long chain family member 1)
- FNDC1 (fibronectin type III domain containing 1)
- PRIMA1 (proline rich membrane anchor 1)
- TXNL4B (thioredoxin like 4B)
- AGAP2 (ArfGAP with GTPase domain, ankyrin repeat and PH domain 2)
- ABCA4 (ATP binding cassette subfamily A member 4)
- ADAMTS4 (ADAM metallopeptidase with thrombospondin type 1 motif 4)
- KRT15 (keratin 15)
- CARD10 (caspase recruitment domain family member 10)
- IL26 (interleukin 26)
- TECTA (tectorin alpha)
- HTRA1 (HtrA serine peptidase 1)
- RPIA (ribose 5-phosphate isomerase A)
- SEPTIN7 (septin 7)
- EMILIN2 (elastin microfibril interfacer 2)
- FTL (ferritin light chain)
- CARD16 (caspase recruitment domain family member 16)
- FTH1 (ferritin heavy chain 1)
- RBP3 (retinol binding protein 3)
- MMP3 (matrix metallopeptidase 3)
- GUCA1A (guanylate cyclase activator 1A)
- PDE5A (phosphodiesterase 5A)
- LUM (lumican)
- BGN (biglycan)
- B3GAT1 (beta-1,3-glucuronyltransferase 1)
- VIP (vasoactive intestinal peptide)
- IRF6 (interferon regulatory factor 6)
- NPPB (natriuretic peptide B)
- TNFAIP2 (TNF alpha induced protein 2)
- SCP2 (sterol carrier protein 2)
- THBS3 (thrombospondin 3)
- RAN (RAN, member RAS oncogene family)
- CDK13 (cyclin dependent kinase 13)
- SERPINB6 (serpin family B member 6)
- IL33R (interleukin 33 receptor)
- KRTAP1-1 (keratin associated protein 1-1)
- GJA1 (gap junction protein alpha 1)
- PTCH1 (patched 1)
- RICTOR (RPTOR independent companion of MTOR complex 2)

Gene set: annuli extracellular matrix
The extracellular matrix that is a regularly spaced circumferential ridge present in the cortical region of the cuticle. Annuli are delineated by annular furrows and are present throughout the cuticle with the exception of lateral regions where longitudinal alae are present. (Gene Ontology, GO_0060107)
